Phenotype: increased histone H3-K9 trimethylation at promoter during vegetative growth
Species: Schizosaccharomyces pombe
Database: PomBase single-locus phenotype annotations
Description: A cellular process phenotype observed in the vegetative growth phase of the life cycle in which the trimethylation of lysine at position 9 of histone H3 in one or more promoter regions occurs to a greater extent than normal.
Identifier: FYPO:0007507
Synonyms: increased histone H3 K9 trimethylation at promoter during vegetative growth; increased histone H3K9 trimethylation at promoter during vegetative growth; increased histone H3K9me3 at promoter during vegetative growth; increased histone lysine H3 K9 trimethylation at promoter during vegetative growth
Parent terms: is a increased histone H3-K9 trimethylation during vegetative growth

Genes whose perturbation gives this phenotype (1):
- lsd1 (histone demethylase SWIRM1): lsd1delta (deletion, Chromatin immunoprecipitation experiment) PMID:17434129
